Organism: Homo sapiens
Source: Rat Genome Database disease ontology annotations
Evidence codes: EXP inferred from experiment; IAGP association of genotype and phenotype

Genes annotated directly (1):
- BHLHA9 (basic helix-loop-helix family member a9): EXP from CTD; IAGP from OMIM; IAGP from ClinVar PMID:25741868

Disease: Complex Camptosynpolydactyly
Identifier: DOID:9003579
Synonyms: CCSPD; Disorganization Type Camptopolydactyly
Parent terms: is a Congenital Foot Deformities; is a Congenital Hand Deformities
